Organism: Homo sapiens
Source: Harmonizome dataset DGIdb Drug Targets 2026
Set type: drug
Association: protein-drug associations by data aggregation and curation
Measurement: association by data aggregation

Genes (12):
GABBR1 GABBR2 TSHB FOS GCG TAC1 NOS1 BDNF NFKB1 CYP2C19 CYP2D6 NFE2L2

Gene list: BACLOFEN
A monocarboxylic acid that is butanoic acid substituted by an amino group at position 4 and a 4-chlorophenyl group at position 3. It acts as a central nervous system depressant, GABA agonist and muscle relaxant. (Chemical Entities of Biological Interest Ontology, CHEBI_2972)
Link: https://dgidb.org/results?searchType=drug&searchTerms=BACLOFEN
